hsa-miR-29b-2-5p
Homo sapiens, DIANA-TarBase v9

Targets supported by CLASH (1):
DHX40

Targets supported by HITS-CLIP (1409):
ARFGEF1, EDF1, SHANK1, TERF1, STAT4, VTI1B, STK24, DCAF11, ARK2C, DHX35, TAF9B, DDX17, ZNF827, MCM8, CBX8, RBM23, LZIC, PPP1R9B, ASCC2, PITRM1, BLOC1S5-TXNDC5, NCAM2, VEGFA, C5orf22, ENSG00000286235,
PCDH9, ATF6B, ADAMTS9, ENSG00000285837, ZMYM6, MAST3, COMMD9, FKBP2, TRHDE, HRH2, CEP295, DRP2, UHRF1, GARNL3, SALL2, FLNA, ERBB4, TRPM4, SRSF2, XPC, NCOR1, CAB39, R3HDM2, PPP3CB, ZNFX1,
PPIP5K1, ENSG00000260272, ADH5, TAPT1, NASP, HERPUD1, UBE2G1, NEB, ZBTB37, KIF1A, RBM14, RANBP2, FRY, NFASC, TTC17, ZNF292, NUDT11, MADD, PPP1R12B, TOMM70, USO1, LRCH1, GAS7, OSTF1, GYS1,
PRMT9, LYST, TRAPPC11, EMC10, TSLIG3A, GLUL, ATP1A1, CUL2, KLHL7, VCPIP1, STAG1, SEMA3F, FEN1, DYNLL1, VPS13D, RAP2A, KIF11, AGK, FKBP4, NUP188, NDE1, EFR3A, CEP170B, BRD10, ZMIZ1,
BRD8, NRAS, SLITRK2, ADAM22, PCDH1, PLEKHM2, HECTD4, PRPF38B, MATK, MTREX, FNBP1L, SRFBP1, DAPK1, HECTD1, ATP6V0E2, FZD4, ARHGEF4, MNAT1, CADM2, ARID1A, ATG14, MARK3, RHOA, PGD, ADAMTS1,
SUDS3, RPS6KA3, DIS3, GOT1, NISCH, TRIM36, YIF1B, NF1, DIP2C, LMTK2, PPP1R2, MVP, THRA, PPFIA2, CKAP5, HDGFL3, TOX3, SNX14, GPATCH8, TOX4, KLHL13, PCF11, CACNA1H, MRPL10, USP9Y,
DTL, HOMEZ, GLYR1, RPL17-C18orf32, SYNGAP1, PHB1, AP2A2, DOCK7, PPP1R12A, BSN, EBAG9, KAT8, MIMS1, EPM2AIP1, GRIN2B, CWF19L1, SCPEP1, VIM, ANKRD40, ATXN7L1, FLT1, KCNC1, NLGN2, NUP88, SNX2,
AACS, AKAP5, NCBP3, PSMD7, NFAT5, RAB3GAP1, CDV3, SEZ6L2, ADCY2, MORC3, CENPB, TCP11L1, PPP1R21, RNF130, FHL2, OTUD1, UPF1, MAPK10, ANKHD1, PCNX2, SAMD8, TPI1, CKAP2L, MAP6, PNN,
PHF2, CLIC1, RNF41, ACAD8, FH, MRFAP1, PRAG1, RFC2, TTLL5, SCAPER, GSPT2, VPS35, CLASP2, AQP1, CCDC149, PPP6R3, MAST4, ZBTB16, CENPT, STAMBP, ENSG00000289690, G3BP1, HIVEP1, TMEM131, NBAS,
PEX5L, MIA-RAB4B, SHISA9, RSPRY1, GRIN2A, RAP1B, KDM6B, PTBP3, INSIG1, SMG9, DCTN3, DGKG, PTAR1, FAM171A1, ATAD2B, IDH3G, SEC63, NIPSNAP1, SSBP2, SMAD3, CEP78, HABP4, ZNF664, C21orf91, FAR1,
FKBP8, CDH11, AMPH, SYNE1, FKBP5, SCG3, TRIM23, TP53BP1, SEPTIN3, CYP51A1, GLT8D1, NEUROD6, SLC5A3, TMEM245, LIMS1, HDAC4, TNIK, MAP3K2, SCAMP1, HERC3, RASAL2, SCAMP3, SIRT1, KCNMB4, FN1,
FBXO34, HNRNPA3, TNK2, POLR3A, RHOBTB2, DDX23, STK3, PLEKHH1, CSNK1D, SNAP91, KIF1B, TASOR, CPNE3, RBM27-POU4F3, LIMK1, NCEH1, MRPS28, NCS1, CYFIP2, FBXO40, SGIP1, ZBTB44, DOCK10, QSOX1, SYT9,
TTYH3, RAB4B, GAB1, ITGB8, STXBP5, DKK3, USP15, CCDC158, SPG11, ABHD16A, RIMBP2, PPP1R10, CBX1, KCNV1, RANBP6, RAP1GAP2, FKTN, UBFD1, LXN, SENP5, CTTNBP2, ATG12, KCNK10, APTX, MAOB,
ABLIM1, FBN1, GABRG2, LARS2, MATCAP1, IFT172, STAM, UTP18, PPP3R1, EIF3F, EYA4, ELAPOR1, ING3, LSR, LTV1, ATPAF1, SHANK3, FOXL2NB, DNM1, PARK7, LYN, ELAPOR2, PMPCA, NPRL3, CHIC1,
ITPK1, KAT14, PWWP2B, LIN54, AKTIP, ANK2, EML5, MRPS9, HACE1, TMEM128, STMN2, MEIS1, RIMS2, SSR4, JAKMIP2, HCFC1, MON2, TSPAN13, SUPT20H, TCF20, MYO1E, KAT6B, UBA2, KAT6A, BZW2,
SLC30A4, IGSF9B, BBS1, GMPS, SPAG9, IMMT, LRRC39, ZDHHC14, RAP1GDS1, STX17, INTS3, ZNF608, RTL10, C4B, CNNM2, PTTG1IP, GALNT7, AHNAK2, VDAC3, JMJD6, APBA1, PRMT3, ENSG00000264058, ARSD, ASB7,
ASAP1, NCAPD3, FXYD6, APPL1, TRIM2, BMPR2, FCHO2, ASXL2, TENM3, LOXL3, SHANK2, IGIP, ZBED1, PSMD4, NMT2, RPS6KA2, HDAC5, GALNT17, TTC27, MRPS33, MPDZ, MTMR11, BTBD7, KIAA1549L, EPHA6,
FZD6, HELZ, B4GALT2, ATP8A2, SLC4A10, MYO18A, RNMT, GGT7, ATL3, ORC6, MTCL3, NDUFB8, COL6A3, TRMT6, LIMCH1, NHERF1, RAB3GAP2, ZER1, FAXC, NRXN3, LRRTM4, DPP10, GNG3, CELF2, GNL1,
NIF3L1, PMPCB, DDX42, BIRC6, ZNF462, SCRN1, CAMTA1, PTPN3, SATB2, MAGED4B, PLXNB3, FLII, NSL1, MCF2L, PNO1, ZNF365, AKAP1, NCOA6, SYNCRIP, BTBD8, EPB41L2, GDI1, BCAP29, PLAA, TP53BP2,
ENSG00000250424, SH3GL1, TMOD1, PIK3C3, NFIB, SPICE1, IQCJ-SCHIP1, TTLL12, KLHL5, PHF14, CPS1, KCNQ5, CDK13, R3HDM1, SMG7, NUFIP2, ACSL4, RPN1, PUM2, GRK4, NELFCD, PHF6, CHD9, TNKS, IGF2BP2,
PRPF40A, GARS1, SLC2A13, HERC2, NR2E1, COASY, TNFSF10, FEM1C, PSMB4, POLA1, CPSF4, CSTF3, BPNT2, FRYL, ARMCX3, LACTB, AQP4, DCTN4, ZNF449, ADGRG1, GRAMD2B, UIMC1, ST8SIA3, APLP1, DLG2,
DDX19B, TMF1, TMPRSS2, ELMO1, NCOA5, C17orf58, CALY, IRGQ, SLC25A36, RALGAPA1, MALSU1, SCYL1, VWF, SEC61A2, GMDS, ENSG00000271741, KTN1, HIF1A, ACBD3, PGK1, FADS1, RTCB, EFEMP1, CCAR2, PPT1,
PAF1, CACNG2, MICU3, CLSTN1, NAP1L5, INA, BRCA1, PKN1, TMOD2, OSBPL8, NCAM1, VPS25, NUP153, MRPS27, DENND5B, KCNJ6, TRPM7, KAT2A, ROCK2, HIPK3, ZEB2, SLTM, SLC71A2, DCLK2, MAP4K4,
SOX9, DCTN2, SP4, EIF5, CLPX, ZNF536, RAB7A, SLC24A3, KBTBD6, FKBP14, KBTBD8, SEC14L2, RABGAP1, BZW1, ATP6V0E1, PKN2, BIN1, KNOP1, NUP210, H6PD, GLG1, RAB30, ITSN2, RAB6B, UBR2,
PTP4A2, LARP4, HNRNPUL1, GRIK1, FAT3, CCDC50, PKD2, DHX9, DDX3Y, SPCS1, CNOT3, MYO10, SLC30A9, VDAC2, DGKB, CNTNAP1, SLC25A25, ADGRB2, GPD2, MAP2K7, NSMCE3, TMEM38A, SUOX, NAA50, TUBGCP2,
ENSG00000272410, ENSG00000256349, ACTB, ATXN7, ARL9, ERMN, PTHLH, ENSG00000284461, PNISR, ERBIN, MOBP, CUX1, ABCC9, CKM, SYNPO2, MKX, RPS3A, DNAJC11, RBM17, PPP2R2B, TOP2B, TGFBR1, IRS2, E2F3, NELL2,
SLC1A4, GIT2, FAM171A2, LUC7L3, UBE2O, MRAS, DNAH7, DYRK1B, THOC2, CDH24, MPRIP, BMI1, SPTAN1, LSM14A, MYH7B, RERE, BAZ1B, FSD1L, SUPT7L, SLC9A1, USP22, CGGBP1, GABBR2, AAK1, XPOT,
ARID4A, ENSG00000125695, BMPR1B, CNTN1, RPS6KB1, GNPAT, CANT1, PURA, EIF4G3, RALGAPA2, RECQL, ACO1, YKT6, ZFY, NEFM, CACUL1, THRAP3, HSPA4L, SPOUT1, RIMS1, OSBPL1A, MRPL58, PLEC, SETD3, RAB11FIP2,
PLOD3, POLR3C, KPNA4, IL17RB, CCT8, SLC12A2, NSD3, ICE2, PDZD4, MAPK8IP3, EXOC6B, REPS1, TSHZ1, KANSL1, SLC22A17, ENSG00000262526, VGF, SPIN1, SEL1L, GCN1, UTRN, HIRA, HIVEP2, SMAD4, FHL1,
TP53INP2, N4BP2L1, ARHGAP32, THBS2, SEZ6L, DNM3, CACNG3, PUM1, FBXW7, ABL2, PET117, ACVR2A, COMMD3-BMI1, CLOCK, NCOA3, ALDH6A1, SMIM19, GSAP, MOB4, ARHGAP29, REC8, TMEM132C, BRD4, CEMIP2, PFDN5,
CD164, ZMAT2, KITLG, SPRTN, NAA35, ZNRF2, INO80, TRPC4AP, EFNA5, RAB11FIP1, R3HCC1L, SLMAP, ANKFY1, GSTO2, LZTS1, MXRA7, CAVIN2, CAMK2B, CDH18, ARID1B, ARGLU1, ENSG00000258830, SLFN11, NEO1, TXNDC5,
FOXJ3, ENSG00000276418, EMC1, ERP44, ETV5, MAGEE1, SLITRK1, ZFAND5, MOG, SMAD5, USP47, MARCHF6, PHLDB2, CSMD1, ARNT2, SRSF12, RPS6KA5, OGDHL, SYN2, NSUN6, A2M, S100A10, TBC1D24, RIPOR2, GNAQ,
RAD54L2, KIF21A, USP54, MAN2A2, TRIM33, ANTXR1, PARP14, PLOD2, SLC35A4, CCDC91, DLGAP4, OLFML2B, AFDN, PLCB1, MAP1B, ATP10D, SAR1B, SET, SF3A1, SLC17A7, ILRUN, KIAA0319, NPC1, WDR48, POU6F2,
ENSG00000289653, ENSG00000255339, SERF2, GFRA2, ENSG00000289027, GALNT16, TAF4, KCNB2, GAA, RABGEF1, UBQLN2, FASTKD5, GIGYF2, ZBTB26, NFKBIL1, SUN2, UGGT2, LAMP2, HUWE1, LTBP1, ENSG00000286001, GABRA3, ENSG00000291313, C6orf89, CHGB,
TSPYL5, KDM7A, SPTBN2, HTT, PTPRD, PATJ, CCT4, WDFY1, MAGEE2, EIF3M, NGEF, RPS23, EPB41L1, AKAP6, NCKAP1, CANX, MAP1A, ROCK1, HPS6, PELO, RAF1, PUF60, ZNF222, BPTF, LMBR1L,
C1orf216, PRRC2B, CBR1, MBNL1, KLC4, LOC114841035, BECN1, PNPT1, USP9X, PDHB, GBA1, FTO, MGAT5, PER2, ZNF451, GPBP1, SPOCK2, RFK, UBR4, LRRC37B, KCTD6, VPS45, PCNP, ZZZ3, CENATAC,
ABCA1, ZFP36L2, EDNRB, PPM1L, SORL1, RGS17, PTPN9, GCC2, HSPD1, RYBP, CABLES2, TMEM167B, DLC1, ZCCHC17, CLTB, PTPRQ, PRPF19, HLA-DRA, STRIP2, SV2B, WDFY3, UBE3B, RAB22A, KLF7, MTURN,
PSME3IP1, NFYB, TMEM59L, MYL2, SLC20A1, TCP1, COL12A1, INPP4B, ALB, CELF1, SATB1, POLR1C, EEF1A1, FHOD3, SGSM3, ITGAE, TGFBR2, CRIM1, GABBR1, ACSL5, MTPN, PTCH1, CRYBG3, RBBP9, SUPT6H,
SEL1L3, IPO5, FLRT1, CSDE1, CPNE2, MRE11, NRDC, ARFGEF3, DUS4L-BCAP29, PCDH17, HEATR5B, VASN, GSPT1, ADCYAP1R1, SCN3B, GABRA2, GNAI2, ACACA, WAPL, CCPG1, UTP20, LANCL1, APP, PRKCE, LRP1,
TRMT11, DTX2, YPEL2, RBM22, DISC1, CSNK1A1, PXDC1, LRCH4, POLR2C, RAPGEF5, ARID2, SUPT5H, INPP5F, RUFY2, TMX2-CTNND1, PARPBP, ABI2, KIRREL2, SMC1A, KIF5C, EIF4G1, FLNB, GPATCH2L, BLTP1, SIAH2,
MBNL2, PRPF39, HMGN4, SYNJ1, CCDC47, YEATS4, ARHGEF7, SMARCC2, RORB, ENDOG, EPB41, N4BP2, FMN1, SCN2A, PLCL1, HLF, UBTD1, FAF1, CCN2, PPP5C, NUP214, CSMD2, CCND1, MYLK, ZMIZ2,
CCSAP, ATL1, ENOPH1, ATIC, DBT, SESTD1, SOX2, MAPRE1, PDK3, ENSG00000285953, SEMA6D, USP24, RARS1, DYNC1H1, TANK, PLD1, BACH2, GABARAP, LRBA, PRKACA, TATDN2, ANO10, WDR74, DCTN5, KMT2D,
LRP2, ZNF446, ATP11B, MLF2, PCLO, DENND5A, SFSWAP, ITSN1, ZC3H7B, ARHGEF11, RPL4, OBSCN, SWAP70, SMC5, DOLPP1, MYO6, RIN2, CAPN5, LARP6, DDI2, KIAA0930, BTBD10, UBLCP1, DENND4C, CNKSR2,
FBXO7, CC2D1A, TTN, MRPL45, NOLC1, GAD2, WEE1, DIP2B, DCAF6, CLU, GABRA4, DCAF12, EFNA3, DNAL1, NSF, GFAP, PSMB10, LRP1B, DPP6, BBS2, HSPB3, PAFAH1B1, RDX, DEDD, UBAP1,
ANKZF1, NLGN1, SBNO1, FGF13, PAPSS2, NECTIN2, STC1, OSBPL11, AK3, MRTFA, GFM2, STX1B, CRTC3, ENSG00000281348, GRID1, SDC3, WASF3, MOB3B, KCNC2, PSMB3, MRPL38, DCAF13, MYH10, FIG4, SYBU,
NRCAM, ALG5, HNRNPAB, MYO1B, SPMIP6, CAND1, CMIP, BCORL1, MRTFB, SNRNP200, ZNF609, MAP3K11, NOMO2, MAN2A1, PECAM1, TTC21B, TRIO, DSCAML1, AP2B1, OSBPL6, PIK3R4, GAPDH, ERAP2, ENTPD6, GTF3C1,
P2RX5-TAX1BP3, TFDP2, STXBP1, PAK5, MSMO1, GRHPR, STIP1, MDH2, ATP2B3, PTPRN2, TMEM9, CEP290, DOCK9, SLC15A3, MED16, CDK8, SPIN3, DCBLD2, PGM2L1, SOS1, ENSG00000255330, MLLT10, KDM3A, ARHGEF12, ZBTB11,
YTHDC1, MYCBP2, SLCO3A1, RBP1, SCHIP1, PSD4, DDX5, CSE1L, OTUD5, GHITM, YTHDC2, PSKH1, PEX2, SMAD2, RGS7BP, LRRTM2, NCOA1, LRRC20, CTNNA3, SEC61A1, NECAP1, VASH1, PCMTD1, MACF1, ADGRL1,
CNTNAP5, EEFSEC, WARS2, KANK1, ZNF654, TRIP11, NRIP1, HSPA2, MCF2L2, NOTCH4, HEATR1, ACOX1, LEMD3, PRKG2, BCAS3, DTNA, NOC2L, SAMD4A, GPNMB, LRIG1, MRPS26, NRP1, AFF4, VPS33A, EPHA4,
OTOG, ITIH5, COPS7B, CELF3, SKI, STAT5A, TPR, SMARCD1, TJP1, INTS1, PALLD, ZNF562, ACAA2, GTF3C3, HYOU1, SLBP, THOP1, SRRM4, LRRTM3, SDHA, TOP1, HSPE1-MOB4, NONO, SPRED1, IMP4,
GABRB2, GRIA2, RYR2, SEMA7A, ERCC1, IGFBP4, NEDD9, SLC3A2, INO80D, MTA3, ASIC2, ZNF234, FABP7, VIRMA, EIF1, TXNRD1, MAEA, ZBTB24, NAB1, MEPCE, GTF2E2, GNB1, PHRF1, KYAT1, NPEPPS,
ZNF143, MAGI2, GART, SIK2, NAA15, DSCAM, TZMP1, CDK1, RNF145, FUNDC1, DSP, DNAJB12, ZMYND11, KIAA0232, DNAAF9, MICAL3, GRB2, FLRT3, WDR75, LANCL2, ASH2L, PRKDC, SOCS6, CLTC, USP32,
TACC2, CUEDC2, C22orf39, DNAJC8, MIA2, GOT2, ATP1B2, GNG4, CTNND1, PSMD3, CXCL14, HBP1, TAOK1, CYP1B1, CFAP57, MBD1, SAE1, HYCC2, ATP5F1A, KIF5A, ARHGAP21, SORCS1, ADK, ITGB5, NAV2,
BCO2, HIVEP3, IL1RAPL1, MARK2, TSPOAP1, IGF1R, ZBED6, IGF1, IPO7, CACNA1B, PBRM1, PRKAR1A, RAPGEF1, PSD, KLHL24, CDK17, NELFE, KRT222, SCG2, GNAZ, USP11, C18orf32, CUL1, OXR1, ATXN7L3,
PREPL, SNX4, CRY2, ANXA5, CRYM, RAB11FIP4, REPS2, DOP1A, ATP2B2, NEGR1, ELOVL2, AGAP2, LAMC1, CNOT6L, PEX11B, DNER, LARP7, MAGT1, TTC7B, UBE2QL1, NLGN3, FBXW5, CEND1, PHYHIPL, CCNT2,
DENND1A, CPLANE1, SPTB, DIDO1, NENF, FNIP1, KIF3B, ITPR2, PREX1, DLG1, RSC1A1, UGCG, WDHD1, MACO1, ENTPD5, CDKL5, UNC13C, PPP6R1, HP1BP3, TBC1D14, CDH8, HSPA9, MED28, AGAP1, ASIC4,
PPP1R16B, RLF, ENSG00000284431, PIAS3, MGRN1, PPP1CC, COG2, NUAK1, SGK1

Targets supported by HITS-CLIP, PAR-CLIP (143):
- ACVR2B (activin A receptor type 2B)
- ADNP (activity dependent neuroprotector homeobox)
- AFTPH (aftiphilin)
- AHI1 (Abelson helper integration site 1)
- AKAP11 (A-kinase anchoring protein 11)
- ANKHD1-EIF4EBP3 (ANKHD1-EIF4EBP3 readthrough)
- ARIH1 (ariadne RBR E3 ubiquitin protein ligase 1)
- ASH1L (ASH1 like histone lysine methyltransferase)
- ATP6V0D1 (ATPase H+ transporting V0 subunit d1)
- BAG5 (BAG cochaperone 5)
- BAZ2A (bromodomain adjacent to zinc finger domain 2A)
- BIRC2 (baculoviral IAP repeat containing 2)
- BRWD1 (bromodomain and WD repeat domain containing 1)
- BTBD3 (BTB domain containing 3)
- CALM1 (calmodulin 1)
- CAMK2D (calcium/calmodulin dependent protein kinase II delta)
- CAPRIN1 (cell cycle associated protein 1)
- CARS1 (cysteinyl-tRNA synthetase 1)
- CASK (calcium/calmodulin dependent serine protein kinase)
- CDC5L (cell division cycle 5 like)
- CHD3 (chromodomain helicase DNA binding protein 3)
- CHD8 (chromodomain helicase DNA binding protein 8)
- CIT (citron rho-interacting serine/threonine kinase)
- CNOT1 (CCR4-NOT transcription complex subunit 1)
- CREBBP (CREB binding lysine acetyltransferase)
- CSRNP2 (cysteine and serine rich nuclear protein 2)
- CSTF2T (cleavage stimulation factor subunit 2 tau variant)
- CTCF (CCCTC-binding factor)
- CTDSPL2 (CTD small phosphatase like 2)
- CYRIB (CYFIP related Rac1 interactor B)
- DCP1A (decapping mRNA 1A)
- DDX3X (DEAD-box helicase 3 X-linked)
- DDX6 (DEAD-box helicase 6)
- DENND4A (DENN domain containing 4A)
- DICER1 (dicer 1, ribonuclease III)
- DST (dystonin)
- ECT2 (epithelial cell transforming 2)
- EFCAB7 (EF-hand calcium binding domain 7)
- EIF3A (eukaryotic translation initiation factor 3 subunit A)
- EP300 (EP300 lysine acetyltransferase)
- EPB41L3 (erythrocyte membrane protein band 4.1 like 3)
- FAM171B (family with sequence similarity 171 member B)
- FAM222B (family with sequence similarity 222 member B)
- FAM91A1 (family with sequence similarity 91 member A1)
- FNDC3B (fibronectin type III domain containing 3B)
- GBF1 (golgi brefeldin A resistant guanine nucleotide exchange factor 1)
- GDAP2 (ganglioside induced differentiation associated protein 2)
- GIGYF1 (GRB10 interacting GYF protein 1)
- GORASP2 (golgi reassembly stacking protein 2)
- GPBP1L1 (GC-rich promoter binding protein 1 like 1)
- H2BC12 (H2B clustered histone 12)
- HADHB (hydroxyacyl-CoA dehydrogenase trifunctional multienzyme complex subunit beta)
- HNRNPD (heterogeneous nuclear ribonucleoprotein D)
- HSP90AB1 (heat shock protein 90 alpha family class B member 1)
- HSPH1 (heat shock protein family H (Hsp110) member 1)
- IBTK (inhibitor of Bruton tyrosine kinase)
- ILF3 (interleukin enhancer binding factor 3)
- INTS6 (integrator complex subunit 6)
- KDM2A (lysine demethylase 2A)
- KRIT1 (KRIT1 ankyrin repeat containing)
- LARP1 (La ribonucleoprotein 1, translational regulator)
- LARS1 (leucyl-tRNA synthetase 1)
- LIMA1 (LIM domain and actin binding 1)
- LRRC40 (leucine rich repeat containing 40)
- MAGED1 (MAGE family member D1)
- MAGED2 (MAGE family member D2)
- MAP9 (microtubule associated protein 9)
- MED1 (mediator complex subunit 1)
- MEF2A (myocyte enhancer factor 2A)
- MGAT4A (alpha-1,3-mannosyl-glycoprotein 4-beta-N-acetylglucosaminyltransferase A)
- MIA3 (MIA SH3 domain ER export factor 3)
- MTUS1 (microtubule associated scaffold protein 1)
- MYO5A (myosin VA)
- NACA (nascent polypeptide associated complex subunit alpha)
- NCOA2 (nuclear receptor coactivator 2)
- NDFIP1 (Nedd4 family interacting protein 1)
- NET1 (neuroepithelial cell transforming 1)
- NFIA (nuclear factor I A)
- NIPBL (NIPBL cohesin loading factor)
- NKRF (NFKB repressing factor)
- NPTN (neuroplastin)
- NSD1 (nuclear receptor binding SET domain protein 1)
- NUMA1 (nuclear mitotic apparatus protein 1)
- OSBP (oxysterol binding protein)
- PBX3 (PBX homeobox 3)
- PHC3 (polyhomeotic homolog 3)
- PHF20L1 (PHD finger protein 20 like 1)
- PIAS1 (protein inhibitor of activated STAT 1)
- POU2F1 (POU class 2 homeobox 1)
- PPP1CB (protein phosphatase 1 catalytic subunit beta)
- PPP6C (protein phosphatase 6 catalytic subunit)
- PRRC2C (proline rich coiled-coil 2C)
- PTPN13 (protein tyrosine phosphatase non-receptor type 13)
- PURB (purine rich element binding protein B)
- RAP2C (RAP2C, member of RAS oncogene family)
- RBBP6 (RB binding protein 6, ubiquitin ligase)
- RBM27 (RNA binding motif protein 27)
- RC3H1 (ring finger and CCCH-type domains 1)
- RDH11 (retinol dehydrogenase 11)
- RESF1 (retroelement silencing factor 1)
- RFX7 (regulatory factor X7)
- RIMKLA (ribosomal modification protein rimK like family member A)
- RPAP3 (RNA polymerase II associated protein 3)
- RPL19 (ribosomal protein L19)
- SDCBP (syndecan binding protein)
- SEC31A (SEC31 homolog A, COPII component)
- SECISBP2L (SECIS binding protein 2 like)
- SH3PXD2A (SH3 and PX domains 2A)
- SMARCA2 (SWI/SNF related BAF chromatin remodeling complex subunit ATPase 2)
- SMARCA5 (SNF2 related chromatin remodeling ATPase 5)
- SMARCC1 (SWI/SNF related BAF chromatin remodeling complex subunit C1)
- SMG1 (SMG1 nonsense mediated mRNA decay associated PI3K related kinase)
- SNX18 (sorting nexin 18)
- SON (SON DNA and RNA binding protein)
- SPECC1 (sperm antigen with calponin homology and coiled-coil domains 1)
- SPEN (spen family transcriptional repressor)
- SPTBN1 (spectrin beta, non-erythrocytic 1)
- SRPK2 (SRSF protein kinase 2)
- STK35 (serine/threonine kinase 35)
- TAF15 (TATA-box binding protein associated factor 15)
- TBC1D4 (TBC1 domain family member 4)
- TCAF1 (TRPM8 channel associated factor 1)
- TET2 (tet methylcytosine dioxygenase 2)
- TIMP3 (TIMP metallopeptidase inhibitor 3)
- TNRC6B (trinucleotide repeat containing adaptor 6B)
- TOP2A (DNA topoisomerase II alpha)
- TUBB (tubulin beta class I)
- TXNDC11 (thioredoxin domain containing 11)
- UBA6 (ubiquitin like modifier activating enzyme 6)
- UBALD2 (UBA like domain containing 2)
- UBE4A (ubiquitination factor E4A)
- USP31 (ubiquitin specific peptidase 31)
- USP33 (ubiquitin specific peptidase 33)
- VMP1 (vacuole membrane protein 1)
- WDR26 (WD repeat domain 26)
- WNK1 (WNK lysine deficient protein kinase 1)
- XPO7 (exportin 7)
- XRCC5 (X-ray repair cross complementing 5)
- XRN1 (5'-3' exoribonuclease 1)
- ZBTB20 (zinc finger and BTB domain containing 20)
- ZFC3H1 (zinc finger C3H1-type containing)
- ZMYM3 (zinc finger MYM-type containing 3)
- ZNF148 (zinc finger protein 148)

Targets supported by HITS-CLIP, qCLASH (3):
- LRPPRC (leucine rich pentatricopeptide repeat containing)
- ACIN1 (apoptotic chromatin condensation inducer 1)
- COQ9 (coenzyme Q9)

Targets supported by PAR-CLIP (532):
MYD88, BCAT1, PAIP2, TRIB1, RFTN1, NUCLEOLIN, LTN1, CASC3, TRRAP, MYOF, H2BC14, TRIM67, CCDC117, CLIP4, AKIRIN1, APPBP2, KLHL36, WDR82, SSH2, TXNIP, PAK4, ZBTB6, INPP5B, STAM2, ZNF551,
MIDEAS, ENTPD1, ZNF589, ZFP69, SIAH1, MTMR6, DYRK2, TBL1X, CFL2, SUN1, POU2AF1, IFT20, DUSP11, C21orf58, SRPK1, TIAL1, LRRC59, FAM78A, MAP3K14, TCERG1, FRAT2, TNKS2, BTN3A1, SFMBT2, SRSF1,
RNF113A, FOXP1, TPD52, MMD, KLHL18, RGS1, UQCRC2, RBAK, RAI1, RIF1, STX6, HELQ, ASIP, TLK1, ZBTB43, GTF2A2, RGMB, BCOR, ITGA6, GLCCI1, RIC1, G3BP2, YIPF5, USP34, MOB3A,
ZDHHC13, OSER1, NOTCH1, COX11, RPS29, OTUD4, HADHA, MARCHF7, BRWD3, MYSM1, DYNC1LI1, OBI1, LGR4, HAPSTR1, PI4KB, RC3H2, CKAP2, NELFB, ARHGAP35, NR1D2, PRR14L, LARP4B, SCYL2, TRMT61B, MYRF,
CSK, HDGF, ZNF587B, TBL1XR1, GATA6, LRRC57, CLCN6, TBC1D5, GSK3B, SLC24A2, KPNA1, ARID3A, SPCS3, TMEM179B, SMYD2, C1orf21, GOPC, ORC4, RAD51AP1, SCRIB, DYNC1LI2, RASA2, CDR2, HIP1, CKLF-CMTM1,
AIMP1, FAM169A, TMEM64, SEPHS1, TCF4, ABCF2, STRN3, FOCAD, CEP152, ZNF217, CSNK1G3, ENTPD7, HNRNPA2B1, GNE, EML4, YTHDF3, SEPTIN6, MTNAP1, SERBP1, TASOR2, EGLN1, SNCA, UBE2D2, ETS1, RANBP10,
TRIM8, KIF20B, RHOH, RPL35A, LRIF1, CAMSAP2, SF3B3, PSME3, GAB2, ADA, LMO2, MYO1D, TBK1, SHOC2, SPHKAP, INSR, RNF10, JMJD1C, RPS6KB2, CYC1, CREBRF, STAG2, LRRC8A, KIFBP, JARID2,
GATAD2B, AHNAK, ARFIP2, ENSG00000251537, NBN, ZNF275, ZNF850, PSIP1, TMEM184C, MSANTD2, ZCCHC2, APLP2, MKI67, RAP1A, ZNF568, TP53INP1, UPF2, HNRNPU, ZYG11B, AHCYL1, TRNT1, BBX, CCNB1, EXOC4, HGF,
COPS3, RPAP2, ZNF431, NFE2L2, SLC39A9, VPS11, ISCU, TIGD3, LPXN, SEPTIN9, SP2, BTG2, MAP7D2, PHF20, PIK3R5, ARIH2, KIF26B, RBM39, OR51F1, SBNO2, CSNK1A1L, PLA1A, CD4, VHL, ANKRD13C,
PATL1, SLC38A2, DNAJC21, CHD1, CYTIP, STRIP1, RFTN2, ZFP36L1, PDPK1, EPDR1, TFAM, PRDM11, FOXN2, SLC49A4, MAP4, TAF8, TFG, CCDC107, CPEB2, NABP1, DNMBP, MYCBP, RMND5A, TRAM2, KCTD10,
LTBP3, UBE2Z, GNA13, RRM2B, PCBP1, SPAG8, PAPOLA, PELI1, YY1AP1, WRNIP1, NRBF2, SERTAD2, KDM6A, UCHL5, ZNF567, TMTC3, MCL1, CLSPN, UBE2D3, ZNF14, EDC4, MT-ND4, CNOT6, ZNF512, SP3,
PPP3CC, PSMD2, ANGPTL5, DNAJC16, RORA, DCAF16, CABLES1, NDUFA12, YIPF6, RBM12, RBM41, COPB1, FHIP2A, ZNF207, RGS14, ZCCHC3, CARHSP1, GOLPH3L, AMZ2, MED20, IQGAP1, RPL5, ZNF92, PGPEP1L, SLC17A5,
GRM5, ADGRE5, CD82, EXOSC10, LINGO4, LOC128125822, DPY30, LRRC8D, ITGB2, TCF12, ZBTB39, TUFT1, TUBGCP4, PDE7A, BRCC3, HDAC2, U2SURP, GABRG3, FZD8, CALM3, FSTL5, CNTROB, IL15RA, DDHD2, TNFAIP3,
CALD1, ATF7, GID4, KIFAP3, SNX13, MT-CYB, C8orf88, LYRM2, LIN28B, PPP2CB, PEDS1-UBE2V1, ATP6V1C1, ATP6V1E2, UBE2Q1, NOP58, OVCH1, SLC19A2, HSF2, NPR3, DNAJC13, UBXN7, ZBTB7B, GM2A, RAD21, TRIP12,
SETD6, SRRM1, ELL, CERS2, SLC2A1, FAM217B, TNRC6A, NDRG4, PRPF8, OR2K2, REV3L, PHF12, PRAC1, IPO9, CTNNB1, COPS2, KLHL15, CSTPP1, ZSWIM6, MLH3, CDC123, TOPBP1, EPC1, SAMTOR, TMOD3,
IKZF2, C5orf15, CADPS2, POPDC1, LGALS1, SSR1, ADIPOR2, ONECUT2, ZNF264, CA2, ATM, ZNF30, SLC7A1, ITGA4, RUNX2, MEF2C, FOXP2, ZNF641, SLC35A3, TMED5, TARDBP, ERCC6L, TMEM177, IQGAP2, RILPL2,
ADAM10, DPY19L1, COL2A1, MRPL19, TAF1L, CFAP97, ARHGAP5, PTK2B, NR4A2, AREL1, EIF2AK1, GPR32, JAK1, CCNL1, PHF21A, FSBP, VARS1, USP6NL, COPS5, ELOA, TMEM97, CHRAC1, H1-4, CDC42SE1, PRDM2,
PUS10, TRIM39-RPP21, DENND11, STAT3, MEX3B, IRF2BP2, TMEM260, NPHP4, KMT2E, CLINT1, ZNF3, MRPL30, NDRG3, KMT2A, HELB, TNPO1, YARS1, PIWIL1, PLEKHA2, SCAF4, MAP3K5, DOT1L, GPR15, BRD2, CTC1,
COMMD1, AAR2, LIMD2, RAB2A, PDCD10, NEK6, WBP2, SRRM2, MTMR12, PAFAH1B2, RSBN1, DVL3, CCND2, CEP350, ATF7IP, DUSP2, TAB2, LIN9, ZNF100, SRP54, LCOR, DCP2, COPA, COX10, EPC2,
SIKE1, FAF2, BAIAP2L1, SENP6, ZBTB7A, VAPA, FAS, ZNF107, AFF1, LPIN1, ZC3H12C, MT-ND1, TMEM123, ZBED4, H2BC21, H2AX, TXNDC12, LIPT1, KLF6, MDM2, SMC2, LIPM, CHST15, LATS1, FZR1,
LMAN1, CHD4, USF3, NAT10, UBN2, EEA1, KRT10, RASSF5, PRPF40B, ALKBH5, C5orf34, GGPS1, VCF1, NEMF, NHLRC2, YWHAE, USP46, HIPK1, AQR, ZBED5, LYPLA1, UBE2J1, ZRANB2, ATXN7L3B, UBR5,
ZNF134, LLPH, FBXL5, HIC1, ENO2, PLS3, TUBA4A

Targets supported by qCLASH (3):
- H1-0 (H1.0 linker histone)
- ITM2B (integral membrane protein 2B)
- TUBB4B (tubulin beta 4B class IVb)
